Gene list: TG(18:2(9Z,12Z)/22:4(7Z,10Z,13Z,16Z)/22:2(13Z,16Z))
Species: Homo sapiens
Database: Harmonizome dataset HMDB Metabolites of Enzymes
Link: http://www.hmdb.ca/metabolites/HMDB52716
Set type: metabolite
Association: protein-metabolite associations by manual literature curation
Measurement: association by literature curation

Genes (34):
- APOA1 (apolipoprotein A1)
- APOA4 (apolipoprotein A4)
- APOA5 (apolipoprotein A5)
- APOB (apolipoprotein B)
- APOC3 (apolipoprotein C3)
- APOE (apolipoprotein E)
- CD36 (CD36 molecule (CD36 blood group))
- CEL (carboxyl ester lipase)
- CES1 (carboxylesterase 1)
- CETP (cholesteryl ester transfer protein)
- CPT1A (carnitine palmitoyltransferase 1A)
- CPT1B (carnitine palmitoyltransferase 1B)
- CPT2 (carnitine palmitoyltransferase 2)
- DGAT1 (diacylglycerol O-acyltransferase 1)
- DGAT2 (diacylglycerol O-acyltransferase 2)
- LIPA (lipase A, lysosomal acid type)
- LIPC (lipase C, hepatic type)
- LIPE (lipase E, hormone sensitive type)
- LIPF (lipase F, gastric type)
- LIPG (lipase G, endothelial type)
- LPL (lipoprotein lipase)
- MGLL (monoglyceride lipase)
- MOGAT1 (monoacylglycerol O-acyltransferase 1)
- MOGAT2 (monoacylglycerol O-acyltransferase 2)
- MOGAT3 (monoacylglycerol O-acyltransferase 3)
- MTTP (microsomal triglyceride transfer protein)
- P4HB (prolyl 4-hydroxylase subunit beta)
- PLB1 (phospholipase B1)
- PNLIP (pancreatic lipase)
- PNLIPRP1 (pancreatic lipase related protein 1)
- PNLIPRP2 (pancreatic lipase related protein 2 (gene/pseudogene))
- PNPLA3 (patatin like domain 3, 1-acylglycerol-3-phosphate O-acyltransferase)
- PNPLA4 (patatin like domain 4, phospholipase and triacylglycerol lipase)
- SLC27A1 (solute carrier family 27 member 1)
